# regulation of secretion (GO:0051046)

Organism: Drosophila melanogaster
Source: FlyEnrichr library GO Biological Process GeneRIF
Set type: genes linked to the term through PubMed papers that mention both

Genes (12):
- Cyp6g2 (Cytochrome P450 6g2)
- Cyp6u1 (Cytochrome P450 6u1)
- Dad (Daughters against dpp)
- dpp (decapentaplegic)
- Fas2 (Fasciclin 2)
- Hnf4 (Hepatocyte nuclear factor 4)
- Ilp2 (Insulin-like peptide 2)
- mnd (minidiscs)
- PKD (Protein Kinase D)
- Sgs3 (Salivary gland secretion 3)
- Snap24 (Synaptosomal-associated protein 24kDa)
- Ubx (Ultrabithorax)
